# actin organization biogenesis variant WBPhenotype:0001587

Organism: Caenorhabditis elegans
Source: WormEnrichr library Phenotypes WormBase 2018
Set type: genes associated with a phenotype

Genes (20):
arx-2, cas-1, cdc-42, erm-1, F53E2.2, ketn-1, lev-11, M117.3, nop-1, par-5, pat-3, pfn-2, sma-1, unc-45, unc-60, unc-78, unc-94, wsp-1, zen-4, zoo-1
